# cytokine-mediated signaling pathway

Organism: Macaca mulatta
Source: Gene Ontology annotations
Aspect: biological process
Evidence codes: IBA biological aspect of ancestor; IEA electronic annotation

The series of molecular signals initiated by the binding of a cytokine to a receptor on the surface of a cell, and ending with the regulation of a downstream cellular process, e.g. transcription.

Genes annotated directly: involved in, IEA (59):
- TRAF5 (TNF receptor associated factor 5)
- IL17REL (interleukin 17 receptor E like)
- IFNAR1 (interferon alpha and beta receptor subunit 1)
- IFNAR2 (interferon alpha and beta receptor subunit 2)
- CSF2RB (colony stimulating factor 2 receptor subunit beta)
- JAK1 (Janus kinase 1)
- IL17RA (interleukin 17 receptor A)
- IL1RAPL2 (interleukin 1 receptor accessory protein like 2)
- IL4R (interleukin 4 receptor)
- GREM2 (gremlin 2, DAN family BMP antagonist)
- EREG (epiregulin)
- CNTFR (ciliary neurotrophic factor receptor)
- IFNK (interferon kappa)
- IL10RB (interleukin 10 receptor subunit beta)
- IL36R (interleukin 36 receptor)
- IL12B (interleukin 12B)
- SLC1A1 (solute carrier family 1 member 1)
- IL9R (interleukin 9 receptor)
- IFNB1 (interferon beta 1)
- IL2RG (interleukin 2 receptor subunit gamma)
- TRAF3IP2 (TRAF3 interacting protein 2)
- OSMR (oncostatin M receptor)
- IRAK3 (interleukin 1 receptor associated kinase 3)
- NUMBL (NUMB like endocytic adaptor protein)
- DUOX1 (dual oxidase 1)
- IL5 (interleukin 5)
- STAT5A (signal transducer and activator of transcription 5A)
- TYK2 (tyrosine kinase 2)
- GALT (galactose-1-phosphate uridylyltransferase)
- CD44 (CD44 molecule)
- LOC114669853
- ANKRD24 (ankyrin repeat domain 24)
- IL11RA (interleukin 11 receptor subunit alpha)
- FER (FER tyrosine kinase)
- EDN2 (endothelin 2)
- IL17RB (interleukin 17 receptor B)
- IL17RD (interleukin 17 receptor D)
- TNFSF11 (TNF superfamily member 11)
- JAK3 (Janus kinase 3)
- NXPE3 (neurexophilin and PC-esterase domain family member 3)
- CSF1R (colony stimulating factor 1 receptor)
- IL7R (interleukin 7 receptor)
- EDA (ectodysplasin A)
- PTPN11 (protein tyrosine phosphatase non-receptor type 11)
- STAT3 (signal transducer and activator of transcription 3)
- IL6R (interleukin 6 receptor)
- IL17RC (interleukin 17 receptor C)
- IL7 (interleukin 7)
- RELA (RELA proto-oncogene, NF-kB subunit)
- KIT (KIT proto-oncogene, receptor tyrosine kinase)
- IL1R2 (interleukin 1 receptor type 2)
- IL2RB (interleukin 2 receptor subunit beta)
- IL31 (interleukin 31)
- JAK2 (Janus kinase 2)
- IL13RA1 (interleukin 13 receptor subunit alpha 1)
- IRS1 (insulin receptor substrate 1)
- PF4 (platelet factor 4)
- PIK3R1 (phosphoinositide-3-kinase regulatory subunit 1)
- IL6 (interleukin 6)

Genes annotated directly: involved in, IBA; IEA (13):
IL21R IL31RA IL20RA IL1A SOCS5 LIFR EDA2R EDAR LOC106995742 CRLF1 IRF5 IL1B IL5RA

Genes annotated directly: involved in, IEA; IBA (9):
- GHR (growth hormone receptor)
- IL12RB1 (interleukin 12 receptor subunit beta 1)
- IL13RA2 (interleukin 13 receptor subunit alpha 2)
- IL1RAP (interleukin 1 receptor accessory protein)
- IL6ST (interleukin 6 cytokine family signal transducer)
- IRAK4 (interleukin 1 receptor associated kinase 4)
- STAT4 (signal transducer and activator of transcription 4)
- STAT5B (signal transducer and activator of transcription 5B)
- STAT6 (signal transducer and activator of transcription 6)

Genes annotated directly: involved in, IBA (33):
- CISH (cytokine inducible SH2 containing protein)
- CSF3R (colony stimulating factor 3 receptor)
- F3 (coagulation factor III, tissue factor)
- FLT3 (fms related receptor tyrosine kinase 3)
- IFNGR1 (interferon gamma receptor 1)
- IFNGR2 (interferon gamma receptor 2)
- IFNLR1 (interferon lambda receptor 1)
- IL10RA (interleukin 10 receptor subunit alpha)
- IL12RB2 (interleukin 12 receptor subunit beta 2)
- IL18 (interleukin 18)
- IL20RB (interleukin 20 receptor subunit beta)
- IL22RA1 (interleukin 22 receptor subunit alpha 1)
- IL22RA2 (interleukin 22 receptor subunit alpha 2)
- IL23R (interleukin 23 receptor)
- IL36A (interleukin 36 alpha)
- IL36B (interleukin 36 beta)
- IL36G (interleukin 36 gamma)
- IL37 (interleukin 37)
- IL38 (interleukin 38)
- IL3RA (interleukin 3 receptor subunit alpha)
- LEPR (leptin receptor)
- LILRA3 (leukocyte immunoglobulin like receptor A3)
- LILRA5 (leukocyte immunoglobulin like receptor A5)
- LILRB3 (leukocyte immunoglobulin like receptor B3)
- LOC100424418 (leukocyte immunoglobulin-like receptor subfamily A member 6)
- LOC100429193
- LOC692338 (leukocyte immunoglobulin-like receptor, subfamily A (with TM domain), member 6)
- LOC695256 (leukocyte immunoglobulin-like receptor subfamily B member 5)
- PRLR (prolactin receptor)
- SOCS1 (suppressor of cytokine signaling 1)
- SOCS2 (suppressor of cytokine signaling 2)
- SOCS3 (suppressor of cytokine signaling 3)
- TNFRSF19 (TNF receptor superfamily member 19)

Further genes annotated to more specific terms (231):
A0A1D5Q862, A0A1D5QMG0, A0A1D5RHF9, A0A5F7ZC60, A0A5F8AIA5, ACKR1, ACKR2, ACKR3, ACKR4, ACTN4, ADIPOQ, ADIPOR1, ADIPOR2, AIM2, AKT1, APPL1, APPL2, ARRB2, BBS2, BBS4, BIRC2, BIRC3, CARD14, CCL1, CCL11,
CCL13, CCL14, CCL15, CCL16, CCL18, CCL19, CCL2, CCL21, CCL22, CCL23, CCL25, CCL26, CCL3, CCL4L1, CCL5, CCL7, CCL8, CCR1, CCR10, CCR2, CCR3, CCR4, CCR5, CCR6, CCR7,
CCR8, CCR9, CCRL2, CD4, CD70, CD74, CDC20, CHUK, CNTF, COMMD7, COMMD8, CR2, CSF1, CSF2, CSF3, CTF1, CTR9, CX3CL1, CX3CR1, CXCL10, CXCL11, CXCL12, CXCL13, CXCL17, CXCL8,
CXCL9, CXCR1, CXCR2, CXCR3, CXCR4, CXCR5, CXCR6, DAB2IP, EGR1, ENTREP1, EPO, EPOR, F6ZD87, F6ZD94, FAS, FCER1G, FOXC1, FOXO3, GNAI1, GPR25, GPR35, GPR75, HAX1, HCLS1, IFI27,
IFNA10, IFNA13, IFNG, IKBKB, IKBKE, IL10, IL12A, IL13, IL15, IL15RA, IL17A, IL17F, IL17RE, IL18R1, IL18RAP, IL19, IL1R1, IL2, IL23A, IL27RA, IL2RA, IL3, IL33, IL33R, IL34,
IL4, IL9, ILK, IRAK1, IRAK2, IRF1, IRF3, IRF7, JAGN1, LEP, LILRA1, LILRA2, LILRAB, LILRB1, LOC100423131, LOC100423954, LOC100426537, LOC100430627, LOC106995851, LOC114673087, LOC694631, LOC697687, LOC709755, LOC710487, LOC710568,
LOC710751, LOC711329, LOC712324, LOC720763, LYN, MAP3K7, MAPK1, MAPK3, MAS1, MKKS, MPL, MRGPRX1, MRGPRX2, MX1, MYD88, NFKB1, NFKBIA, NOTCH1, NR2C2, NSMAF, OAS1, OAS2, OAS3, OASL, OSM,
OXSR1, PDGFB, PIK3CA, PLCB1, PLVAP, PRKAA2, PRL, PTK2B, PYCARD, RAF1, RBM15, RHEX, RPS6KA4, RPS6KA5, RRAGA, SDK2, SH2B3, SIN3A, SIRT1, SPI1, SRC, ST18, STAT1, STAT2, STK39,
SYK, TFF2, THPO, TIFA, TNF, TNFRSF11A, TNFRSF13C, TNFRSF17, TNFRSF18, TNFRSF1A, TNFRSF1B, TNFRSF4, TNFSF13B, TNFSF18, TNIP2, TOLLIP, TP53, TRADD, TRAF1, TRAF2, TRAF3, TRAF6, TRIM65, TXNDC17, UGCG,
USP25, WBP1L, WNK1, XCL1, XCR1, YAP1

Identifier: GO:0019221
Synonyms: cytokine and chemokine mediated signaling pathway; cytokine mediated signalling pathway
Parent terms: is a cell surface receptor signaling pathway; part of cellular response to cytokine stimulus
Child terms with annotated genes: tumor necrosis factor-mediated signaling pathway (50); leptin-mediated signaling pathway (8); adiponectin-activated signaling pathway (6); interleukin-18-mediated signaling pathway (6); macrophage migration inhibitory factor signaling pathway (1); interleukin-12-mediated signaling pathway (8); interleukin-15-mediated signaling pathway (11); interleukin-4-mediated signaling pathway (7); interleukin-13-mediated signaling pathway (7); interleukin-5-mediated signaling pathway (6); Kit signaling pathway (2); interleukin-2-mediated signaling pathway (9); interleukin-7-mediated signaling pathway (7); interleukin-8-mediated signaling pathway (6); interleukin-9-mediated signaling pathway (9); macrophage colony-stimulating factor signaling pathway (2); interleukin-11-mediated signaling pathway (4); interleukin-23-mediated signaling pathway (7); interleukin-3-mediated signaling pathway (9); granulocyte-macrophage colony-stimulating factor signaling pathway (3); granulocyte colony-stimulating factor signaling pathway (4); prolactin signaling pathway (3); erythropoietin-mediated signaling pathway (6); oncostatin-M-mediated signaling pathway (8); interleukin-33-mediated signaling pathway (8); interleukin-17A-mediated signaling pathway (6); interleukin-34-mediated signaling pathway (3); chemokine-mediated signaling pathway (79); interleukin-6-mediated signaling pathway (11); interleukin-27-mediated signaling pathway (8); ciliary neurotrophic factor-mediated signaling pathway (8); interleukin-1-mediated signaling pathway (21); interleukin-17-mediated signaling pathway (16); interleukin-10-mediated signaling pathway (10); interleukin-19-mediated signaling pathway (5); interferon-mediated signaling pathway (42)
